Gene list: SMPD4
Species: Homo sapiens
Database: Harmonizome dataset Pathway Commons Protein-Protein Interactions
Description: sphingomyelin phosphodiesterase 4, neutral membrane (neutral sphingomyelinase-3). Sphingomyelinases (EC 3.1.4.12), such as SMPD4, catalyze the hydrolysis of membrane sphingomyelin to form phosphorylcholine and ceramide (Krut et al., 2006 [PubMed 16517606]).[supplied by OMIM, Mar 2008] (NCBI Entrez Gene Database, 55627)
Link: http://www.ncbi.nlm.nih.gov/gene/55627
Set type: interacting protein
Association: protein-protein associations from low-throughput or high-throughput protein-protein interaction data
Measurement: association by data aggregation

Genes (130):
ALPI, RB1, NDUFS1, DDX41, NUCLEOLIN, SLC25A4, EED, MATR3, L3MBTL3, SP1, PCLO, SLC25A10, CUL2, DDX21, NRF1, ZNF148, CERT1, MYBBP1A, UBA52, NOLC1, RBSN, ENOX2, ATAD3A, CCDC9, MYO6,
MSH2, TRIM23, RFC1, SLC2A1, TRIM28, IMPA1, KDM1A, HADHA, DOCK8, EFTUD2, HSPA5, DDB1, ZC3H11A, MYO1B, TFRC, AFG3L2, AGPAT5, TRRAP, ZBED4, PMM1, ATP1A1, TECR, NCAPG, RPS3, HSPA6,
TMEM33, HSPA9, KRT9, ATP2A2, LBR, SEC61A1, ADGRF5, DHX9, EEF1A1, TNXB, IMMT, BRF2, SLC25A3, SFMBT1, CEBPZ, KAT2A, CLASP1, DHX33, KRT1, TCERG1, VAPB, HLTF, GTPBP2, SCD, NOC2L,
NPLOC4, ITGB1, XRCC6, CTNNA1, SLC25A5, SUN2, ZNF300, STT3A, MSH6, LMNA, SMARCA1, TCF7L2, ALB, XRCC5, AHCTF1, RHOT1, EXOSC4, RPS27L, POLG, NUMA1, KRT14, NUP205, SUMO1, AKAP8, VAPA,
PARP1, DHCR7, INTS3, SLC27A4, PPM1L, PRKDC, CTNNB1, UBC, GPD2, NUP93, RHOT2, INTS5, NUP98, PGAP1, E2F3, NAT10, HELLS, SLC25A6, GPAM, MYO1C, ACADS, INTS6, SHOC2, NOTCH3, SLC16A3,
HNRNPU, WRN, RAB13, CPT1A, LRPPRC
